Brain Tumor, Primary
Homo sapiens, Harmonizome dataset DisGeNET Gene-Disease Associations

Link: https://www.disgenet.org/browser/0/1/0/C0750974
Set type: disease
Association: gene-disease associations curated from genetic association studies
Measurement: genetic association by data aggregation from genome-wide association and other genetic association studies

Genes (117):
- ARID4B (AT-rich interaction domain 4B)
- NENF (neudesin neurotrophic factor)
- LRP1B (LDL receptor related protein 1B)
- GH1 (growth hormone 1)
- GRIN2B (glutamate ionotropic receptor NMDA type subunit 2B)
- MTHFR (methylenetetrahydrofolate reductase)
- IQGAP1 (IQ motif containing GTPase activating protein 1)
- SIRT1 (sirtuin 1)
- NAP1L1 (nucleosome assembly protein 1 like 1)
- HJURP (Holliday junction recognition protein)
- SMUG1 (single-strand-selective monofunctional uracil-DNA glycosylase 1)
- DLL1 (delta like canonical Notch ligand 1)
- CDK4 (cyclin dependent kinase 4)
- TTF1 (transcription termination factor 1)
- HSP90AA1 (heat shock protein 90 alpha family class A member 1)
- GJB2 (gap junction protein beta 2)
- MAP2K7 (mitogen-activated protein kinase kinase 7)
- XRCC1 (X-ray repair cross complementing 1)
- GJA1 (gap junction protein alpha 1)
- NFE2L2 (NFE2 like bZIP transcription factor 2)
- PDPN (podoplanin)
- PALS1 (protein associated with LIN7 1, MAGUK p55 family member)
- TRIM24 (tripartite motif containing 24)
- IL10 (interleukin 10)
- PRDM2 (PR/SET domain 2)
- IQGAP2 (IQ motif containing GTPase activating protein 2)
- MDM2 (MDM2 proto-oncogene)
- FUBP1 (far upstream element binding protein 1)
- RTN4 (reticulon 4)
- PCNA (proliferating cell nuclear antigen)
- MYCN (MYCN proto-oncogene, bHLH transcription factor)
- BHLHE40 (basic helix-loop-helix family member e40)
- IDH2 (isocitrate dehydrogenase (NADP(+)) 2)
- SULT1A1 (sulfotransferase family 1A member 1)
- TWIST1 (twist family bHLH transcription factor 1)
- ATM (ATM serine/threonine kinase)
- DTX2 (deltex E3 ubiquitin ligase 2)
- IDH1 (isocitrate dehydrogenase (NADP(+)) 1)
- PLG (plasminogen)
- ICAM1 (intercellular adhesion molecule 1)
- SOX10 (SRY-box transcription factor 10)
- APC (APC regulator of Wnt signaling pathway)
- DAPK1 (death associated protein kinase 1)
- CDK2 (cyclin dependent kinase 2)
- FHIT (fragile histidine triad diadenosine triphosphatase)
- SPP1 (secreted phosphoprotein 1)
- PDCD4 (programmed cell death 4)
- AHR (aryl hydrocarbon receptor)
- FAS (Fas cell surface death receptor)
- TP53 (tumor protein p53)
- MTRR (5-methyltetrahydrofolate-homocysteine methyltransferase reductase)
- TGM2 (transglutaminase 2)
- RELA (RELA proto-oncogene, NF-kB subunit)
- MGMT (O-6-methylguanine-DNA methyltransferase)
- ATF4 (activating transcription factor 4)
- PIN1 (peptidylprolyl cis/trans isomerase, NIMA-interacting 1)
- FJX1 (four-jointed box kinase 1)
- SOD2 (superoxide dismutase 2)
- VDR (vitamin D receptor)
- GABPA (GA binding protein transcription factor subunit alpha)
- HRAS (HRas proto-oncogene, GTPase)
- OPTN (optineurin)
- EML4 (EMAP like 4)
- HES5 (hes family bHLH transcription factor 5)
- BCAN (brevican)
- CYP2C9 (cytochrome P450 family 2 subfamily C member 9)
- CTSB (cathepsin B)
- LRP1 (LDL receptor related protein 1)
- PDGFRA (platelet derived growth factor receptor alpha)
- MTR (5-methyltetrahydrofolate-homocysteine methyltransferase)
- FASLG (Fas ligand)
- S100B (S100 calcium binding protein B)
- BRAF (B-Raf proto-oncogene, serine/threonine kinase)
- NQO1 (NAD(P)H quinone dehydrogenase 1)
- NRARP (NOTCH regulated ankyrin repeat protein)
- CDKN2A (cyclin dependent kinase inhibitor 2A)
- NKX2-1 (NK2 homeobox 1)
- SOX9 (SRY-box transcription factor 9)
- IL10RA (interleukin 10 receptor subunit alpha)
- NT5E (5'-nucleotidase ecto)
- CD44 (CD44 molecule (IN blood group))
- PTX3 (pentraxin 3)
- RAF1 (Raf-1 proto-oncogene, serine/threonine kinase)
- SOX2 (SRY-box transcription factor 2)
- UCN (urocortin)
- PON1 (paraoxonase 1)
- VEGFA (vascular endothelial growth factor A)
- CASP9 (caspase 9)
- IL2 (interleukin 2)
- PTCH1 (patched 1)
- UGT8 (UDP glycosyltransferase 8)
- CASP8 (caspase 8)
- LRRC4 (leucine rich repeat containing 4)
- YAP1 (Yes1 associated transcriptional regulator)
- NRP1 (neuropilin 1)
- PMS2 (PMS1 homolog 2, mismatch repair system component)
- ADAM8 (ADAM metallopeptidase domain 8)
- ZHX2 (zinc fingers and homeoboxes 2)
- ABCB1 (ATP binding cassette subfamily B member 1)
- FOXO1 (forkhead box O1)
- TGFBR2 (transforming growth factor beta receptor 2)
- LOX (lysyl oxidase)
- ALK (ALK receptor tyrosine kinase)
- ITGB2 (integrin subunit beta 2)
- ANOS1 (anosmin 1)
- KIAA1549 (KIAA1549)
- SMARCB1 (SWI/SNF related BAF chromatin remodeling complex subunit B1)
- CCND1 (cyclin D1)
- AMOT (angiomotin)
- SMO (smoothened, frizzled class receptor)
- BCL3 (BCL3 transcription coactivator)
- STC1 (stanniocalcin 1)
- RAD54L (RAD54 like)
- TIMP1 (TIMP metallopeptidase inhibitor 1)
- EGFR (epidermal growth factor receptor)
- MLH1 (mutL homolog 1)
- ADAM19 (ADAM metallopeptidase domain 19)
